K63-linked deubiquitinase activity
Schizosaccharomyces pombe, Gene Ontology annotations

Hydrolysis of a ubiquitin unit from a ubiquitinated protein linked via the Lys63 residue of ubiquitin.

Identifier: GO:0061578
Synonyms: K63-specific deubiquitinase activity; Lys63-specific deubiquitinase activity
Parent terms: is a deubiquitinase activity
Aspect: molecular function
Evidence codes: EXP inferred from experiment; HDA high-throughput direct assay; IBA biological aspect of ancestor; IDA direct assay; IEA electronic annotation

Genes annotated directly (2):
- sst2 (AMSH-like ubiquitin-specific protease): enables, HDA PMID:20838651; IDA PMID:26368668; EXP PMID:26412298; IEA; 1 more
- ubp2 (ubiquitin hydrolase Ubp2): enables, IDA (happens during S phase; has input pcn1) PMID:27151298
